# glycosylphosphatidylinositol-mannosyltransferase I complex (GO:1990529)

Organism: Homo sapiens
Source: miEAA, GO Annotations indirect mature

microRNAs (52):
hsa-miR-1-5p, hsa-miR-1264, hsa-miR-1289, hsa-miR-1305, hsa-miR-130a-5p, hsa-miR-150-5p, hsa-miR-16-1-3p, hsa-miR-186-3p, hsa-miR-18a-3p, hsa-miR-190a-5p, hsa-miR-190b-5p, hsa-miR-1913, hsa-miR-192-5p, hsa-miR-212-5p, hsa-miR-215-5p, hsa-miR-23a-3p, hsa-miR-23b-3p, hsa-miR-23c, hsa-miR-3074-3p, hsa-miR-3194-3p, hsa-miR-3198, hsa-miR-324-3p, hsa-miR-331-5p, hsa-miR-376a-3p, hsa-miR-376b-3p,
hsa-miR-4294, hsa-miR-4309, hsa-miR-431-5p, hsa-miR-4453, hsa-miR-4538, hsa-miR-4678, hsa-miR-4707-3p, hsa-miR-4757-5p, hsa-miR-4775, hsa-miR-4795-3p, hsa-miR-4802-5p, hsa-miR-5004-3p, hsa-miR-5010-3p, hsa-miR-5094, hsa-miR-5691, hsa-miR-587, hsa-miR-590-3p, hsa-miR-599, hsa-miR-627-3p, hsa-miR-6514-5p, hsa-miR-6744-3p, hsa-miR-6778-3p, hsa-miR-6805-3p, hsa-miR-6878-3p, hsa-miR-8076,
hsa-miR-9-5p, hsa-miR-924
